Transcription factor: Etv3 (ets variant 3)
Species: Mus musculus
Database: DoRothEA, low-confidence levels D and E
Confidence scale: A (highest, curated) to E (lowest, predicted from motifs or co-expression)

Confidence E, negative mode of regulation (762):
0610030E20Rik, 4930453N24Rik, 6030458C11Rik, Aadat, Abhd17b, Abhd17c, Abraxas2, Acaa1a, Acaa1b, Acbd3, Acot8, Acox3, Actr2, Actr3, Acvr1b, Adam17, Adnp2, Adprs, Adss, Aff4, Akirin1, Akt1s1, Alkbh3, Ammecr1l, Anapc15,
Anapc15-ps, Ankrd42, Antkmt, Ap1b1, Ap1g1, Ap1m1, Ap2s1, Api5, Apom, Appl2, Aqr, Arap2, Areg, Arf6, Arfip1, Arid4a, Arih2, Arl5b, Arl6ip1, Asxl2, Atmin, Atp13a1, Atp1b3, Atp2a2, Atxn1l,
Atxn2, Aurkaip1, Avpr2, Azi2, B3gnt2, B3gnt5, Bach1, Bag5, Bag6, Baz1b, BC048403, Bcas2, Bcl10, Bcl2l13, Bcor, Begain, Bfar, Bicd2, Bloc1s6, Bnip2, Brcc3, Brf2, Btbd9, Bud31, Bzw1,
C2cd3, C87436, Capza1, Capza1b, Casp3, Cast, Cbll1, Ccdc174, Ccdc47, Ccdc9, Ccnj, Ccnk, Ccnt1, Ccnyl1, Ccp110, Cct5, Cdc37l1, Cdc42, Cdc42bpb, Cdc45, Cdca4, Cdh4, Cdk13, Cdv3, Cebpz,
Cep95, Cerk, Cfap57, Cfap99, Cggbp1, Champ1, Chchd2l2, Chd1, Chd7, Chd8, Chmp1a, Chmp1b, Chuk, Cib1, Ckap5, Cks1b, Clca1, Clint1, Clk2, Clp1, Clpb, Clstn1, Cmtm6, Cnot1, Cnot6,
Cntrob, Cog3, Cog4, Col4a4, Coq10b, Cpeb4, Cpne3, Cpsf3, Crkl, Crybg3, Csnk1a1, Csnk2a1, Ctdnep1, Ctnnb1, Ctr9, Cttn, Cul3, Cul4b, Cx3cr1, Cyb561, Cyld, Cyren, D030056L22Rik, D16Ertd472e, D1Pas1,
D5Ertd579e, Dad1, Dapk3, Daxx, Dazap2, Dbr1, Dcaf7, Dclre1b, Dcp1a, Dcun1d3, Ddost, Ddx10, Ddx18, Ddx21, Ddx39b, Ddx3x, Ddx5, Ddx6, Dhfr, Dhrs7c, Dhx36, Dis3, Disp1, Dlst, Dmap1,
Dmd, Dnaaf5, Dnaja2, Dnajc7, Dnttip2, Dpp8, Dr1, Dsp, Dstyk, Dusp5, Eaf1, Ebna1bp2, Edem1, Edrf1, Efcab14, Egr3, Eid2, Eif1ad, Eif2a, Eif3a, Eif3g, Eif4a3, Eif4a3l1, Eif4a3l2, Eif4e,
Eif4e2, Eif5, Eif5a, Elavl1, Elf1, Eloa, Elp5, Emc3, Eme1, Entpd7, Epb41, Epha2, Erap1, Eri2, Etf1, Evc2, Exoc8, Exosc4, Exph5, Eya3, F2rl1, Faf2, Fam168b, Fam32a, Fastkd5,
Fbxl6, Fbxo28, Fbxw2, Fmr1, Fra10ac1, Fyttd1, Fzd6, G3bp2, Gabpb1, Gabra1, Gabrb3, Gan, Garem1, Gatad1, Gcc1, Gnai3, Gnl1, Gnptg, Gon4l, Gosr1, Gpaa1, Gpd2, Gsk3b, Gtf2b, Gtf3c4,
Gtpbp4, Hal, Haus2, Hbegf, Hccs, Hdac4, Hdgfl1, Hectd1, Hfm1, Hipk1, Hmces, Hmgb1, Hmgcr, Hnrnpa0, Hnrnpd, Hnrnph2, Hnrnpu, Homer1, Hps5, Hspa13, Hspa4, Hyal5, Ice1, Idi1, Ier5,
Iffo2, Igf2bp2, Il1b, Ino80b, Irf6, Isg20l2, Isy1, Itgb1bp1, Itih4, Itpripl2, Jmjd6, Katna1, Kbtbd2, Kbtbd4, Kctd10, Kctd20, Kdm2a, Kdm5a, Kdm6b, Kifc1, Kifc5b, Klc2, Klf10, Klf3, Klf5,
Klhl15, Klhl18, Kmt5a, Kras, L1cam, Lamb3, Ldah, Lefty1, Lefty2, Lemd1, Lemd3, Leng8, Llph, Lmtk2, Lrrc49, Luzp1, Lypd3, Lyrm1, M6pr, Magea1, Magea10, Magea14, Magea2, Magea3, Magea4,
Magea5, Magea6, Magea8, Magea9, Maged1, Map3k7, Mapk1ip1, Mapk1ip1l, Mapk7, Mapk8ip3, Mapk9, Mbd1, Mcl1, Mcm3ap, Mcm4, Mcrip1, Mcrs1, Mdh2, Med1, Med13, Med18, Med8, Meis3, Mettl23, Mgme1,
Mib2, Midn, Mief1, Mindy3, Mlec, Mmp1a, Mmp1b, Mob1a, Mon1b, Mphosph10, Mpzl3, Mrm2, Mrpl27, Mrpl3, Msh3, Mta2, Mtdh, Mtf1, Mtmr1, Mtmr12, Mtmr4, Mtor, Mtpn, Mus81, N4bp1,
Naa15, Naa40, Naa50, Naf1, Ncan, Ncoa4, Ndc1, Ndfip2, Ndor1, Ndufa13, Ndufs7, Nek8, Nf1, Nfkb1, Ngrn, Nif3l1, Nipbl, Nkiras2, Nolc1, Nomo1, Nop10, Nosip, Notch2, Nras, Nrip1,
Nsmce1, Nsun2, Nsun3, Nsun5, Nthl1, Nubp2, Nudt1, Nudt12, Nudt21, Nup153, Nup50, Nup50l, Nup54, Nutm1, Nxn, Nxt2, Odad3, Odad4, Ogfod2, Ogg1, Opa1, Osbp, Osbpl11, Otud5, Otud6a,
Otulin, Oxsr1, Pafah1b2, Pank3, Parg, Patl1, Pcgf1, Pdap1, Pde12, Pex11a, Phax, Piga, Pign, Pih1d1, Pip5k1a, Pitpna, Plaa, Plagl2, Plekhb2, Plod3, Pnkp, Pnpla8, Pogk, Polr2a, Polr2b,
Polr2c, Pom121, Pop5, Ppil1, Ppme1, Ppp1r15b, Ppp1r2, Ppp1r9a, Ppp2ca, Ppp4r1, Prc1, Prdm4, Prdx5, Prkag1, Prkar2a, Prkcsh, Prkdc, Prpf19, Prrc2c, Prrg2, Prrg4, Psen1, Psmc2, Psmd12, Ptk2b,
Ptpn1, Ptpn13, Ptpre, Ptrh2, Pycr2, Pym1, Pyroxd1, Rab11fip1, Rab14, Rab22a, Rab35, Rab5a, Rab7, Rac1, Ralgapb, Ranbp2, Rap2b, Rap2c, Rasgrp1, Rb1, Rbak, Rbm12, Rbm8a, Rbm8a2, Rbmx,
Rbmxl1, Rcor1, Reep3, Rel, Rela, Rest, Rexo5, Rfc4, Rgl2, Rhot2, Rit1, Rnf111, Rnf133, Rnf139, Rnf141, Rnf167, Rnf168, Rnf40, Rnf6, Rpl19, Rpl7l1, Rrm1, Rspry1, Rtf1, Sar1a,
Sbno2, Scoc, Scyl2, Sde2, Sdhd, Sec23ip, Sec24c, Selenoi, Serinc5, Serpinb9, Serpinb9b, Serpinb9c, Serpinb9d, Serpinb9e, Serpinb9f, Serpinb9g, Serpinb9h, Sertad3, Sf3b3, Sfpq, Sft2d2, Sgpp2, Sh2b3, Shoc2, Shq1,
Sin3a, Skil, Slbp, Slc25a11, Slc25a44, Slc25a46, Slc26a11, Slc30a6, Slc33a2, Slc35e1, Slc35h1, Slc39a13, Slc52a2, Slc71a2, Slc72a1, Slc9a6, Slk, Smim26, Snip1, Socs4, Sp1, Spam1, Spata33, Spg11, Spin2d,
Spin2e, Spin2f, Spin2g, Sprtn, Sptlc1, Spty2d1, Srbd1, Srp72, Ssty1, Ssty2, Stk11ip, Stk24, Stx12, Styxl1, Sub1, Sult2b1, Sult5a1, Supt16, Suz12, Syap1, Syncrip, Szrd1, Szt2, Tacc2, Taf13,
Taf1c, Taf2, Taf5l, Tasp1, Tbcc, Tcf20, Tcf7, Tefm, Tent2, Tet3, Tfcp2, Tfg, Tfip11, Tgfbr1, Tgoln1, Tgs1, Thoc5, Tigd4, Timm29, Timm8b, Timmdc1, Tiparp, Tlr1, Tmbim6, Tmem167,
Tmem183a, Tmem203, Tmem33, Tmem67, Tmem87a, Tmem9b, Tmx1, Tmx3, Tnks2, Tnrc6a, Tns4, Tomm20, Tomm40, Top1, Top2b, Tpx2, Tra2b, Trappc1, Trib1, Trim35, Trim46, Trim60, Trip12, Trmt10c, Trp53bp2,
Trp53i13, Tsc2, Tsc22d2, Tspan31, Tspyl1, Tsr3, Tssc4, Tssk6, Ttc23l, Ttpal, Ttyh2, Tubb3, Tubgcp4, U2surp, Ubac1, Ube2f, Ube2k, Ube3c, Ublcp1, Ubqln1, Ubr4, Ubr7, Ufd1, Uggt2, Usp1,
Usp30, Usp38, Usp39, Usp6nl, Usp7, Usp8, Usp9x, Uspl1, Utp15, Utp23, Utp3, Vamp7, Vezf1, Virma, Vma21, Vmp1, Vps26a, Vps26b, Vps37b, Vps37c, Vps4b, Vps53, Wapl, Washc5, Wdfy1,
Wdr1, Wdr26, Wdr3, Wdr35, Wdr36, Wdr37, Wdr43, Wdr47, Wdr82, Wdr93, Wnk1, Wrap53, Xrcc4, Xrcc5, Ybey, Yes1, Yipf2, Yjefn3, Yme1l1, Yrdc, Ythdf2, Ythdf3, Ywhaz, Zbtb11, Zbtb2,
Zbtb21, Zbtb33, Zbtb35, Zbtb43, Zbtb6, Zc3h12a, Zc3h13, Zc3hav1, Zdhhc5, Zfhx3, Zfp110, Zfp12, Zfp281, Zfp3, Zfp316, Zfp369, Zfp397, Zfp59, Zfp60, Zfp607a, Zfp607b, Zfp623, Zfp626, Zfp653, Zfp770,
Zfp800, Zfp850, Zfp957, Zfy1, Zfy2, Zik1, Znfx1, Znhit2, Zscan29, Zswim3, Zswim6, Zswim9
